# methylenetetrahydrofolate dehydrogenase (NADP+) activity

Organism: Arabidopsis thaliana
Source: Gene Ontology annotations
Aspect: molecular function
Evidence codes: IBA biological aspect of ancestor; IEA electronic annotation

Catalysis of the reaction: (6R)-5,10-methylene-5,6,7,8-tetrahydrofolate + NADP+ = (6R)-5,10-methenyltetrahydrofolate + NADPH.

Genes annotated directly (1):
- THFS (10-formyltetrahydrofolate synthetase): enables, IEA

Genes annotated directly: enables, IEA; IBA (4):
AT2G38660, AT4G00600, AT3G12290, EMB3127

Identifier: GO:0004488
Parent terms: is a oxidoreductase activity, acting on the CH-NH group of donors, NAD or NADP as acceptor
